Organism: Mus musculus
Source: Mouse Genome Informatics, Mammalian Phenotype annotations of single-gene genotypes

Genes whose perturbation gives this phenotype (2):
- Lhb (luteinizing hormone beta): Lhb<tm1Kmr>/Lhb<tm1Kmr> PMID:15569941
- Lhx3 (LIM homeobox protein 3): Lhx3<tm1.1Sjr>/Lhx3<tm1.1Sjr> PMID:21149718

Further genes annotated to more specific terms (17):
- Gsx1 (GS homeobox 1)
- Bmi1 (Bmi1 proto-oncogene, polycomb ring finger)
- Csf1r (colony stimulating factor 1 receptor)
- Fshr (follicle stimulating hormone receptor)
- Adra1b (adrenergic receptor, alpha 1b)
- Gal (galanin and GMAP prepropeptide)
- Vip (vasoactive intestinal polypeptide)
- Sirt1 (sirtuin 1)
- Rspo1 (R-spondin 1)
- Lhcgr (luteinizing hormone/choriogonadotropin receptor)
- Nkx2-1 (NK2 homeobox 1)
- H3f4 (H3.4 histone, cluster member)
- Ptgfr (prostaglandin F receptor)
- Npc1 (NPC intracellular cholesterol transporter 1)
- Tnf (tumor necrosis factor)
- Ghr (growth hormone receptor)
- Chst8 (carbohydrate sulfotransferase 8)

Phenotype: abnormal sex gland secretion
anomaly in the production and/or release of hormones from a cell or a gland of the reproductive system
Identifier: MP:0002779
Parent terms: is a abnormal sex gland physiology
Child terms with annotated genes: abnormal testes secretion (13); abnormal ovary secretion (7); decreased sex gland secretion (13); increased sex gland secretion (2)
